Transcription factor: Nfe2l2 (nuclear factor, erythroid derived 2, like 2) (part 2 of 3)
Species: Mus musculus
Database: UniBind robust binding sites
Method: ChIP-seq peaks with a well-placed motif match, within 1000 bases of a transcription start site; from most of the collection's experiments

Genes with a site, most supported first, continued:
Gask1b, ENSMUSG00000102191, Pdgfc, Map9, ENSMUSG00000087902, Trim2, Fcrl1, Slc25a44, Adar, Il6ra, Gm42809, Tpm3, Slc39a1, Dennd4b, Chtop, S100a3, S100a11, Gm43774, Pogz, Psmb4, Gabpb2, Gm16740, Prune1, Mindy1, Setdb1,
Arnt, Mcl1, Prpf3, Gm26594, Aph1a, Anp32e, Gm43554, Bola1, Lix1l, Pde4dip, Gm42819, Gm43121, Gm42941, Sike1, Csde1, Nras, Gm25199, Gm43066, Gm15986, Ptpn22, St7l, Capza1, ENSMUSG00000105355, Cttnbp2nl, I830077J02Rik,
2010016I18Rik, Gm43070, Cd53, Lamtor5, Csf1, Prpf38b, Dph5, A930005H10Rik, Slc72a1, Snora24, ENSMUSG00000104960, Gm43010, Gar1, Mcub, Sec24b, Gm43351, Ints12, Gstcd, Ube2d3, 4930539J05Rik, Gm9408, ENSMUSG00000106439, H2az1, ENSMUSG00000105676, Gm43088,
Dapp1, Trmt10a, Mttp, Eif4e, Mir1956, Gm24728, Clca4b, Bcl10, Prkacb, 4930555A03Rik, Gm40182, Rabggtb, ENSMUSG00000065463, Gm43400, Srsf11, Lrrc40, Gm43362, Depdc1a, ENSMUSG00000055216, Sdcbp, ENSMUSG00000085558, Plekhf2, ENSMUSG00000085027, ENSMUSG00000078772, Manea,
Map3k7, ENSMUSG00000081592, Ube2j1, 4933421O10Rik, Akirin2, Slc35a1, Dnaja1, Mir207, Nfx1, Ubap2, Dcaf12, Ubap1, Vcp, Atosb, ENSMUSG00000096974, Rusc2, Gne, Zbtb5, 1700055D18Rik, Stra6l, Anp32b, Col15a1, Zfp189, Mrpl50, Abca1,
ENSMUSG00000087614, Ecpas, Slc31a2, Rnf183, Atp6v1g1, Tle1, Psip1, Mllt3, Hacd4, Gm49891, Gm12609, Mysm1, ENSMUSG00000086251, Jun, Fggy, Pde4b, Orc1, Prpf38a, Nrdc, Rnf11, Stil, Mknk1, Mast2, Ccdc163, Mmachc,
Mutyh, Toe1, Plk3, ENSMUSG00000094405, Eri3, Cap1, Pabpc4, Macf1, Oscp1, Stk40, Thrap3, Zmym4, Smim12, Yars1, S100pbp, ENSMUSG00000073753, Laptm5, Fam76a, Map3k6, Tmem222, Zfp593, Paqr7, Clic4, Mir700, Gm13006,
Hmgcl, Id3, C1qc, ENSMUSG00000101493, Pla2g5, Otud3, Ubr4, 4930515B02Rik, Szrd1, Fblim1, Plekhm2, 4930455G09Rik, Mthfr, Clcn6, Tmem201, Slc25a33, Eno1, Park7, Vamp3, Camta1, Klhl21, Nol9, Tas1r1, Rpl22, Gm13645,
Kcnab2, A430005L14Rik, Nadk, Ube2j2, Agrn, Plekhn1, Noc2l, ENSMUSG00000105800, Wdr46-ps, Dbf4, Slc25a40, Hgf, Fgl2, Pus7, Tomm7, Hycc1, Klhl7, Nup42, Galnt11, ENSMUSG00000054116, Kmt2c, Insig1, Gm26608, Lmbr1, ENSMUSG00000097561,
Ube3c, Il6, Abhd1, Eif2b4, Snx17, Mrpl33, Pisd, Ctbp1, Uvssa, Fam53a, ENSMUSG00000097271, Tnip2, Gm22847, Nop14, Grk4, Acox3, Tbc1d14, Gm42507, Cpeb2, Gm7882, Gm43184, Tbc1d1, C030018K13Rik, Gm43628, Rbm47,
Gm26725, Gm43772, Gm43790, 4930425K10Rik, Gm42569, ENSMUSG00000072852, Polr2b, Noa1, Gm24524, Uba6, Ankrd17, Cxcl2, Rchy1, Thap6, Cxcl10, Nup54, Gm33370, Gm33100, Antxr2, Gm42759, ENSMUSG00000089809, Hnrnpdl, Sec31a, Lin54, ENSMUSG00000088742,
Cops4, ENSMUSG00000087786, Arhgap24, Slc10a6, Aff1, Spp1, Gbp9, Lrrc8b, ENSMUSG00000105826, Evi5, Rpl5, Ccdc18, Tmed5, ENSMUSG00000072769, Tmem175, Gak, Idua, Ankle2, ENSMUSG00000104970, Fbrsl1, Gm42596, Tpst2, Mmab, Mvk, Srsf9,
Triap1, Gatc, ENSMUSG00000081282, Rplp0, Bicdl1, Gm37028, Naa25, Acad12, Sh2b3, Tctn1, Arpc3, Gm15846, P2rx4, Mlxip, Gm15747, Diablo, Hcar2, Vps37b, ENSMUSG00000106261, Ogfod2, ENSMUSG00000085433, Kmt5a, Sumf2, Gusb, Asl,
Sbds, Tyw1, ENSMUSG00000106691, Clip2, Gm42884, Lat2, Limk1, Ywhag, Mepce, Zcwpw1, Zkscan1, Cnpy4, Taf6, Nxpe5, Cox19, C130050O18Rik, Mafk, Eif3b, Lfng, Gm43703, Lmtk2, Trrap, Ptcd1, Cpsf4, Zkscan14,
Zkscan5, D5Ertd605e, Ubl3, ENSMUSG00000087647, Katnal1, Gm15409, ENSMUSG00000108207, Uspl1, Mm2pr, Smim30, 1110019D14Rik, Tes, Gm15473, Met, St7, Gm42852, Ndufa5, Asb15, Pot1a, Hilpda, Irf5, Smkr-ps, Ube2h, 1700095J07Rik, Gm13852,
Akr1b8, Wdr91, Cnot4, Stmp1, Zc3hav1, Ubn2, Luc7l2, 8030453O22Rik, Trbv1, Gm38276, Zyx, Tpk1, Gm25283, Zfp212, Malsu1, Osbpl3, Spmip4, Hoxa1, Hotairm1, ENSMUSG00000098537, ENSMUSG00000099068, Tax1bp1, Gm43966, Gm15573, Creb5,
ENSMUSG00000108060, Tnip3, Gadd45a, E230016M11Rik, Kdm3a, Mrpl35, Capg, Retsat, Elmod3, Dnah6, Gm17034, ENSMUSG00000079511, Ccdc142, Bola3, Nagk, Dysf, Rab11fip5, Alms1, Timcc, Snrpg, Pcbp1, 1600020E01Rik, ENSMUSG00000093162, Gm44292, Nfu1,
ENSMUSG00000108120, Rab7, Ruvbl1, Abtb1, Hdac11, ENSMUSG00000097693, 1810044D09Rik, Ccdc174, Gm44712, AY512915, Eogt, ENSMUSG00000108185, Frmd4b, Gm44439, Bhlhe40, 0610040F04Rik, Arl8b, Edem1, Brpf1, Gm43935, Jagn1, Emc3, Fancd2, Gm43912, Hrh1,
Atg7, Vgll4, H1f8, Zfand4, Marchf8, Gm44957, Zfp422, Hnrnpf, Zfp248, Wnt5b, Rad52, ENSMUSG00000097831, Bcl2l13, Gm44260, Gm16556, Gm5112, C3ar1, Necap1, Clec4e, Pex5, Lpcat3, Cops7a, Ing4, Gm44597, ENSMUSG00000101191,
Ferry3, Clec12a, Gm44828, Klra2, Magohb, Gm44958, ENSMUSG00000108196, Cdkn1b, ENSMUSG00000082691, Emp1, H2aj, ENSMUSG00000105415, Wbp11, BC049715, Aebp2, Etnk1, ENSMUSG00000107985, Tsen34, Mboat7, Rps9, Pira13, Pira12, Lilra6, Leng9, Gm15931,
Gm15873, Hspbp1, Rpl28, Clcn4, Mir5620, Zscan22, Zfp446, Zfp541, Ccdc9, Gm45508, Slc1a5, Calm3, Gm44698, Ercc1, Apoe, Gm44659, Pvr, ENSMUSG00000090075, Zfp235, Plaur, Atp1a3, Pou2f2, Erf, Megf8, Egln2,
Gm20479, Sptbn4, Blvrb, ENSMUSG00000087371, Pld3, 2310022A10Rik, Psmc4, Fbl, ENSMUSG00000109015, Supt5, Rps16, ENSMUSG00000077711, Plekhg2, Paf1, Med29, Map4k1, Eif3k, Zfp790, Zfp568, Gm26920, Zfp566, Hcst, Nfkbid, Cox6b1, Rbm42,
Fxyd5, Cd33, Klk1b11, Gm45135, Klk1b12-ps, Emc10, Garin5a, Nr1h2, Atf5, ENSMUSG00000074141, Nup62, Akt1s1, Tbc1d17, Mir707, Pnkp, Ap2a1, Scaf1, Gys1, Ruvbl2, Gtf2h1, Hps5, Gm14377, ENSMUSG00000108950, Htatip2, Tars3,
Arrdc4, Gm44686, ENSMUSG00000069196, Polg, ENSMUSG00000108599, Zfp710, Unc45a, Gm44851, Blm, Gm45718, 2900076A07Rik, Gm10160, Tlnrd1, Zfand6, 2610206C17Rik, Ctsc, Picalm, 2310010J17Rik, Ccdc90b, Acer3, Uvrag, Gm45185, Rps3, Snord15a, Arrb1,
Slco2b1, Xrra1, Spcs2, Relt, Il18bp, Pgap2, Nup98, Rhog, Or51r1, Or52k2, Fhip1b, Gm45885, Taf10, Nlrp10, Ctr9, Gm45614, 1110004F10Rik, ENSMUSG00000087621, Pik3c2a, ENSMUSG00000108461, Lyrm1, Dcun1d3, Rbbp6, ENSMUSG00000108452, Lcmt1,
Kdm8, Atxn2l, Cln3, Apobr, Gm21984, Mvp, ENSMUSG00000108760, Kat8, Itgax, Gm44850, Bag3, Gm44674, Chst15, Fam53b, Pwwp2b, Inpp5a, Rnh1, Ctsd, Tnni2, Tssc4, Kcnq1ot1, Nap1l4, Tnfrsf23, ENSMUSG00000073778, Xab2,
Pet100, Gm7461, Gm6410, Ing1, Mcf2l, Cul4a, Pcid2, Xkr5, Gm45555, Golga7, Gm45412, Adam3, Letm2, ENSMUSG00000043794, Nsd3, Hgsnat, Gm45411, ENSMUSG00000087981, Plpbp, ENSMUSG00000091154, Ubxn8, Gtf2e2, ENSMUSG00000049476, Gm9951, Dusp4,
Eri1, Prag1, Msr1, Vps37a, Cnot7, Trappc11, Cdkn2aip, E030037K01Rik, Fbxo8, Cep44, ENSMUSG00000045746, Gm32568, Zfp868, Zfp869, Zfp963, Slc25a42, Rex1bd, Kxd1, Lrrc25, Jund, ENSMUSG00000080058, Arrdc2, Use1, Ankle1, Tmem38a,
Smim7, Hmox1, Mcm5, Anapc10, Abce1, Smarca5, Noazfp, Gm45449, Dnajb1, Rfx1, C330011M18Rik, Yju2b, ENSMUSG00000003812, Prdx2, Rnaseh2a, Thsd8, Tnpo2, Gm27168, Adcy7, Nup93, Ciapin1, Coq9, Adgrg1, Gins3, Cmtm3,
Dync1li2, ENSMUSG00000110630, Ctcf, Pard6a, Acd, Dpep2, Dus2, Ddx28, Slc7a6, Vps4a, Gm16208, Ist1, Zfp821, Cmtr2, Aars1, Mlkl, Mir1957b, Znrf1, Zfp1, Gabarapl2, 1700030J22Rik, Gan, Gm38379, 6430548M08Rik, Gins2,
ENSMUSG00000097773, ENSMUSG00000097812, Zc3h18, Rnf166, Ctu2, Cdt1, Nup133, Gm45890, Gm16237, Gm26759, Gm45805, Tomm20, Nrp1, Mir1903, Itgb1, Gm10722, Kbtbd3, Aasdhppt, Mmp13, Gm47154, Chordc1, Zfp317, Olfm2, Pde4a, Cdkn2d,
Tmed1, Carm1, Ldlr, ENSMUSG00000097155, ENSMUSG00000111856, Zfp809, Gm48796, Gm27201, Fli1, Dcps, Ccdc15, Or8b3b, Zfp202, Hmbs, Gm47230, Arcn1, Ift46, Sik3, Zpr1, Bco2, Il18, Mir34b, Mir34c, Psma4, AY074887,
Hmg20a, Peak1, Neil1, Ppcdc, Cyp1a1, Clk3, Stoml1, Gm47271, Celf6, Parp6, Myo9a, Senp8, Lrrc49, Snapc5, Map2k1, Dpp8, Pdcd7, Gm17749, Gm23428, Aph1b, Mindy2, Gm10642, Adam10, Aqp9, Tcf12,
Zfp280d, Gm27253, Gnb5, ENSMUSG00000111348, Mapk6, 4933433G15Rik, Elovl5, Gsta4, ENSMUSG00000111423, Slc17a5, Sh3bgrl2, Ibtk, ENSMUSG00000103715, Me1, A330041J22Rik, Cyb5r4, Syncrip, Snhg5, 9330159M07Rik, Gm26611, Gm17944, Gm29395, Slc9a9, Gm47168, U2surp,
Gm28424, Xrn1, ENSMUSG00000097777, Cep70, Gm38327, ENSMUSG00000111258, Topbp1, Cdv3, Aste1, Nek11, Tex264, Naa80, Rbm5, Gm20661, Dag1, Rhoa, Tcta, Usp19, Ndufaf3, ENSMUSG00000103103, Arih2, Gm4644, Ptpn23, Tgfbr2, Oxsr1,
Csrnp1, ENSMUSG00000111639, Cx3cr1, ENSMUSG00000111792, Ctnnb1, Gm47097, Nktr, Ccdc13, Ccr1, Ccr3, 2010315B03Rik, Wdr45, Gm45208, Ftsj1, Usp9x, Fundc1, Cdk16, Cfp, Uxt, A230072C01Rik, Ndufa1, Rnf113a1, C1galt1c1, Utp14a, Elf4,
Hprt1, Mospd1, ENSMUSG00000105367, Mamld1, ENSMUSG00000085284, F8a, Idh3g, Ssr4, Emd, Gm14846, Fam50a, ENSMUSG00000015290, Slc10a3, Dkc1, Mtcp1, Brcc3, Cmc4, Pls3, Eif2s3x, Mir223hg, Yipf6, Pdzd11, Kif4, ENSMUSG00000085314, Gm14902,
Nap1l2, Gm14848, ENSMUSG00000098262, Jpx, ENSMUSG00000099189, ENSMUSG00000099287, Pgk1, P2ry10b, Diaph2, Cenpi, Gla, Hnrnph2, Gprasp1, Armcx5, Fam199x, Tsc22d3, Phf8, Huwe1, Eif1ax, Sh3kbp1, Pdha1, Rbbp7, Piga, Gm1720, Rb1cc1,
ENSMUSG00000090031, Pcmtd1, Arfgef1, Tram1, Lactb2, Terf1, Gm28095, Smap1, Gm10222, Gm28439, Gm28437, Gm28438, Lmbrd1, Phf3, Plekhb2, Vwa3b, Snord89, Fhl2, ENSMUSG00000099576, Wdr75, Osgepl1, Hspd1, Hspe1, Mob4, 1700066M21Rik,
4930558J18Rik, Maip1, Tyw5, ENSMUSG00000089822, Fzd7, Gm28411, Nop58, Wdr12, Nbeal1, Gm11576, Raph1, Fastkd2, Mdh1b, ENSMUSG00000086836, Ccnyl1, 2810408I11Rik, Fzd5, Gm28845, Idh1, Bard1, ENSMUSG00000093956, Rufy4, Gm29358, ENSMUSG00000093155, Cdk5r2,
Cnppd1, Retreg2, Zfand2b, Glb1l, Stk16, Acsl3, Utp14b, Mir8096, Armc9, Eif4e2, Gigyf2, Inpp5d, Usp40, Ugt1a6a, Gm38130, 1700067G17Rik, ENSMUSG00000088371, ENSMUSG00000101662, Hes6, Hdac4, Ndufa10, Dusp28, Gpr35, Thap4, Atg4b,
Dtymk, Gm18666, Zcchc2, Gm7160, Phlpp1, Gm20753, Bcl2, Gm27184, Tmem185b, Ccdc93, Zranb3, R3hdm1, Yod1, Mapkapk2, Eif2d, Ikbke, Gm37954, Rab29, Cdk18, Gm29629, Mdm4, Gm29257, Cyb5r1, Timm17a, Gm37552,
Ddx59, 9230116N13Rik, ENSMUSG00000097113, Gm4258, Gm26979, ENSMUSG00000102822, Uchl5, Ro60, Gm29170, ENSMUSG00000077516, Ptgs2, Ptgs2os, Gm29188, Swt1, Trmt1l, Tsen15, Shcbp1l, Dhx9, Gm29291, Gm28286, Ier5, Qsox1, Cep350, ENSMUSG00000102833, Soat1,
Tor3a, Cacybp, 4933417C20Rik, Gm37529, Zbtb37, Gas5, Gm26224, Gm22357, Gm22489, Klhl20, Prdx6, 2810442N19Rik, Mir199a-2, Dnm3os, Gorab, Atp1b1, Gm32569, Rcsd1, ENSMUSG00000103242, ENSMUSG00000102363, Gm37856, Pou2f1, Gm26665, Mgst3, Pbx1,
Hsd17b7, 3110045C21Rik, Uap1, Gm37748, Uhmk1, 4930500M09Rik, Gm7299, Fcgr4, Ppox, ENSMUSG00000103983, Dedd, Usf1, Slamf7, Cd48, ENSMUSG00000103083, Cd84, Pea15a, ENSMUSG00000104351, Ifi209, Ifi203, Fh1, Opn3, Chml, Akt3, ENSMUSG00000101746,
Desi2, Ahctf1, ENSMUSG00000073486, ENSMUSG00000104520, Lin9, Gm37018, Gm37177, Srp9, Degs1, Fbxo28, ENSMUSG00000102234, Rpl21-ps1, Bpnt1, Flvcr1, ENSMUSG00000097845, Atf3, Ppp2r5a, Slc30a1, 1700034H15Rik, ENSMUSG00000100872, A130010J15Rik, Hsd11b1, Gm32250, Rmnd1, Dcph1,
Mtrf1l, Ppil4, Ginm1, Tab2, Gm26674, Gm48324, Utrn, Aig1, Gm20125, Cited2, Ccdc28a, ENSMUSG00000096977, Tnfaip3, Ifngr1, ENSMUSG00000097107, ENSMUSG00000097739, E030030I06Rik, Tbpl1, Taar4, Calhm6, Marcks, Tube1, Fam229b, Rev3l, Traf3ip2os1,
Amd1, Mical1, ENSMUSG00000111131, Qrsl1, Rtn4ip1, Atg5, Prdm1, Ascc3, Gm49339, Lilrb4b, Nus1, Asf1a, Man1a, Gm16998, Gja1, Gcc2, P4ha1, Dnajb12, Gm36750, Sgpl1, Eif4ebp2, Vps26a, Ddx21, Gm47257, Slc25a16,
Reep3, Nrbf2, Egr2, Mrln, Smarcb1, Gm867, Adarb1, Pttg1ip, Ube2g2, Pwp2, ENSMUSG00000112433, Agpat3, Gm47992, Arid3a, Abca7, Arhgap45, Cirbp, Fam174c, Pwwp3a, Ap3d1, Timm13, Sgta, Apba3, Pip5k1c, Cactin,
Mfsd12, Nfic, Ankrd24, Zfp873, ENSMUSG00000112110, Tdg, Glt8d2, Gm47073, Eid3, Chst11, Nopchap1, Tcp11l2, Gm25657, Abtb3, Bltp3b, Nedd1, Hal, Fgd6, Vezt, Gm49628, Gm18391, Cradd, Nudt4, Eea1, ENSMUSG00000111981,
Atp2b1, Gm34921, Gm15666, Ccdc59, Mettl25, Zdhhc17, Osbpl8, Nap1l1, Krr1, Thap2, Zfc3h1, Slc35e3, Tmbim4, Hmga2, Gm48591, Gm35696, Kics2, Mir6412, Ppm1h, Mir8104, Tspan31, A730063M14Rik, Os9, Gm4178, B4galnt1,
Pip4k2c, Mbd6, ENSMUSG00000092593, Atp5f1b, Snord59a, ENSMUSG00000111947, Baz2a, Cs, Suox, Rab5b, Pym1, Mmp19, Bloc1s1, Tcn2, Pes1, Osm, Nf2, Gas2l1, Ccdc117, Mrps24, Dbnl, Nudcd3, A730071L15Rik, Ddx56, ENSMUSG00000086839,
Purb, Snora9, Snhg15, Ccm2, Gm24000, Tbrg4, Upp1, Gm11998, Fbxo48, Eldr, Ppp3r1, Pno1, Dnaaf10, Rab1a, Cep68, Gm12036, Aftph, ENSMUSG00000093168, Commd1, Commd1b, Rel, ENSMUSG00000068314, Ppp4r3b, ENSMUSG00000086725, Prorsd1,
ENSMUSG00000085165, Bod1, Hbq1a, Ubtd2, Stk10, Kcnip1, Dock2, Spdl1, Gm12148, Rnf145, Med7, Irgm1, Mgat1, Cnot6, Rnf130, Tbc1d9b, Canx, Rufy1, Phykpl, Trappc2b, Jade2, Ppp2ca, Gm12207, Fnip1, Cdc42se2,
Hint1, Slc36a3os, Gemin5, ENSMUSG00000087347, Sh3bp5l, Trim17, H2ac25, H2bc26, ENSMUSG00000106175, Iba57, Wnt9a, Flcn, ENSMUSG00000087249, Cops3, Med9, Med9os, Tom1l2, Drc3, Alkbh5, Mief2, Mir5100, Top3a, Smcr8, Shmt1, Usp22,
Aldh3a2, Gm45605, Akap10, Ncor1, ENSMUSG00000085748, Trpv2, ENSMUSG00000084020, Gm10428, Map2k4, Adprm, Sco1, Gas7, Snord118, Gm12306, Cntrob, Trappc1, Sox15, Eif4a1, Senp3, Tnfsf13os, Chrnb1, Gps2, Acadvl, Asgr2, Gm12311,
Clec10a, Pelp1, Pld2, ENSMUSG00000072768, Pfn1, Camta2, Rabep1, Nlrp1c-ps, Ankfy1, Zzef1, Cyb5d2, Haspin, Pafah1b1, Mettl16, Rpa1, Smyd4, Wdr81, Glod4, Mrm3, Tlcd1, Mir7653, Ift20, Tnfaip1, Ccnq, Myo1d,
ENSMUSG00000109297, Lig3, Gm11423, Slfn5, Slfn2, Gm48467, Ap2b1, E230016K23Rik, Ccl4, Wfdc17, ENSMUSG00000084666, Dhrs11, 4930502E09Rik, Usp32, Appbp2, Appbp2os, Ints2, Tubd1, Rps6kb1, Cltc, Trim37, Gm11491, Msi2, C030037D09Rik, Cox11,
Stxbp4, Nme2, Luc7l3, Ankrd40, Spop, Gm11534, Snf8, Snx11, Kpnb1, Snora21, Rpl23, Fbxl20, Mien1, Gm12352, Wipf2, Cdc6, Smarce1, Klhl11, Cnp, Atp6v0a1, Coasy, Nbr1, Brca1, ENSMUSG00000064702, Dusp3,
Cfap97d1, Lsm12, Slc25a39, Grn, Nmt1, Hexim1, Hexim2, Plekhm1, Nsf, Cdc27, Myl4, Gm22000, Map3k3, Ern1, Tex2, Polg2, Gm11707, Psmd12, Gm11722, Abca8b, Sox9, Slc38a12, Grb2, Recql5, Sap30bp,
Unc13d, Mrpl38, Acox1, Ten1, Exoc7, Sphk1, Gm11742, Cbx8, Endov, A930037H05Rik, Tepsin, Ndufaf8, Slc38a10, ENSMUSG00000085636, 0610009L18Rik, Actg1, Mir6935, Oxld1, Ccdc137, Hgs, Arl16, Arhgdia, ENSMUSG00000102881, Myadml2, Myadml2os,
Dus1l, Foxk2, Gm26520, Dnmt3aos, Itsn2, Gm3625, Wdcp, Atad2b, Rhob, Ttc32, Rdh14, Klf11, Rnaseh1, Adi1, Dld, Cbll1, Ccdc71l, ENSMUSG00000112865, Nampt, Gm24922, Atxn7l1, F730043M19Rik, Hdac9, Ahr, Gm48236,
Stxbp6, Hectd1, Nubpl, ENSMUSG00000064489, ENSMUSG00000064663, ENSMUSG00000112412, Gm10465, Cfl2, ENSMUSG00000113209, Nfkbia, Mbip, Mipol1, Prps1l3, Mia2, Gm24233, Mis18bp1, 9330151L19Rik, Gm49383, Arf6, ENSMUSG00000052673, Nin, Frmd6, ENSMUSG00000113900, Pcnx4, Ppm1a,
Trmt5, Slc38a6, Hif1a, Gpx2, Max, Tmem229b, Pigh, Gm17194, Rad51b, Zfyve26, Zfp36l1, ENSMUSG00000112545, Actn1, Srsf5, ENSMUSG00000112880, Acot2, Acot6, ENSMUSG00000113776, ENSMUSG00000113052, Fam161b, Coq6, Bbof1, Fcf1, Arel1, Pgf,
4732487G21Rik, Angel1, Adck1, Gm5655, Gpr65, Cpsf2, Ndufb1, Ubr7, Gm20604, Gon7, Gm28051, Ifi27, Syne3, Yy1, Gm34220, ENSMUSG00000113361, Dync1h1, Gm35558, Hsp90aa1, Mok, 4921507G05Rik, Gm48405, Cdc42bpb, Gm48248, Mark3,
2810029C07Rik, Coa8, Bag5, Klc1, Inf2, Siva1, Zbtb42, ENSMUSG00000103898, Cdca4, Gm47474, ENSMUSG00000113830, Btbd6, 9230104M06Rik, ENSMUSG00000104422, Ighv1-63, Zfp386, Sp8, Akr1c13, Gm35413, Gm47507, Pfkp, Wdr37, Gm48374, Gm28155, Dip2c,
Zmynd11, Chrm3, Ero1b, Lyst, Tbce, Psma2, Mrpl32, Stard3nl, Gm42683, ENSMUSG00000082396, H4c11, H4c8, Gm11335, H1f4, H4c3, H1f2, Acot13, Tdp2, Uqcrfs1, Wrnip1, Serpinb6b, Serpinb9b, Prpf4b, ENSMUSG00000113170, Eci2,
ENSMUSG00000100932, ENSMUSG00000114732, ENSMUSG00000114800, Cage1, Gm47061, Gcnt2, Tmem14c, Smim13, Tmem170b, Hivep1, Sirt5, Gm34084, ENSMUSG00000062282, Kif13a, Zfp169, ENSMUSG00000053181, Ptpdc1, Bicd2, Cenpp, Nol8, Cks2, Nfil3, ENSMUSG00000063166, Thoc3, Tspan17,
Gm47816, Rab24, Caml, Pcbd2, Tifab, Tgfbi, Dapk1, Fancc, Zfp367, Gm47513, Habp4, Ctsl, Cdk20, ENSMUSG00000113696, Zfp369, Zfp712, ENSMUSG00000114516, Zfp759, Gm17039, Gm28044, Zfp953, Zfp874a, Gm38307, Zfp58, Zfp87,
Gm26965, ENSMUSG00000044081, Zfp65, Zfp493, Clptm1l, Zfp72, ENSMUSG00000086743, Arb2a, Adgrv1, ENSMUSG00000114372, Ccnh, Rasa1, ENSMUSG00000089940, Atg10, AW495222, Ap3b1, Gm9776, F2rl2, Poc5, Hmgcr, Gfm2, Nsa2, ENSMUSG00000114414, 2310020H05Rik, Rad17,
ENSMUSG00000052293, ENSMUSG00000078941, Gm19108, Srek1, Sgtb, Adamts6, Gm24527, Smim15, Gpbp1, Gm15326, Pelo, Gm10734, Itga1, Gm49395, Hmgcs1, Zbtb35, Tcstv6a, Kctd6, Fhit, Ube2e2, Rtraf, Gng2, Mrps16, Usp54, ENSMUSG00000099966,
Samd8, Gm23502, Vdac2, Comtd1, A430057M04Rik, ENSMUSG00000098609, Dennd6a, Pde12, ENSMUSG00000096052, Mir7672, Tkt, Sfmbt1, Nek4, Pbrm1, Gnl3, Bap1, Phf7, Dnah1, Gm49217, Ncoa4, Ercc6, Tmem273, Arhgap22, Tspan14, Ptger2,
Gnpnat1, 4933425B07Rik, Gm49319, Gm48949, Mir378c, Gch1, Wdhd1, Socs4, Gm49150, Dlgap5, 4930447J18Rik, Gm49307, Gm37194, Gm49342, Pnp, Pnp2, Gm49038, Rnase4, Ang, Or4e2, Slc7a7, Prmt5, Haus4, Ap1g2, Gm23596,
Dhrs4, Dcaf11, ENSMUSG00000053588, Emc9, Ripk3, Zdhhc20, Rcbtb1, ENSMUSG00000090881, Phf11b, ENSMUSG00000099039, Dleu2, Ctsb, Gm26225, Hmbox1, Ints9, Esco2, Dpysl2, Gm5464, Ppp2r2a, Kctd9, Cdca2, Egr3, Pdlim2, Gm4240, Polr3d,
Mir320, Nudt18, Dmtn, Fndc3a, Rcbtb2, Itm2b, Esd, Rubcnl, Lcp1, Gm49200, Gm48931, Gtf2f2, Gpalpp1, Nufip1, Gm49001, Kbtbd6, 4930432J09Rik, Spry2, Gm31072, 1700100I10Rik, Cldn10, Mbnl2, Ipo5, Gm49031, C9,
Lifr, Nipbl, Spef2, Dnajc21, Tars1, ENSMUSG00000088803, Sub1, ENSMUSG00000115641, Ankrd33b, Gm49300, Gm49215, Fbxo43, Gm49282, Lrp12, Oxr1, Eif3e, Eny2, Nudcd1, Ebag9, Eif3h, Gm49212, Zhx2, Atad2, Gm24041, Tyw2,
Washc5, Nsmce2, Gm19510, ENSMUSG00000116498, Gm37947, Myc, ENSMUSG00000101167, Asap1, Sla, Peg13, Chrac1, Ago2, Dennd3, Arc, Gm28069, Zc3h3, Eef1d, Tigd5, Pycr3, Gfus, Sack1h, Sharpin, Maf1, Adck5, Vps28,
Foxred2, Pvalb, Rac2, Eif3l, Kdelr3, Sun2, Gm16576, Rpl3, ENSMUSG00000105167, Atf4, Gm23220, ENSMUSG00000080527, Zc3h7b, Tob2, Aco2, Phf5a, Srebf2, Serhl, Poldip3, Rnu12, Mcat, Sult4a1, Pnpla3, Creld2, Alg12,
Hdac10, Mapk11, Sbf1, Arid2, Scaf11, Gm41392, Slc38a1, Slc38a2, Gm38144, Rpap3, Rapgef3os1, Vdr, Pfkm, Senp1, ENSMUSG00000097150, Arf3, Gm49449, Fmnl3, Gm17349, ENSMUSG00000115938, Lima1, Gm49494, ENSMUSG00000037438, Tfcp2, Tamalin,
A330009N23Rik, Atg101, Krt80, Soat2, Pfdn5, Sp1, Tarbp2, Hoxc10, Cbx5, Hnrnpa1, Copz1, Gm37322, Zfp263, Naa60, Gm20695, ENSMUSG00000005983, Ift38, Trap1, ENSMUSG00000084304, Ubald1, Nubp1, Ciita, Clec16a, Gm49960, Rsl1d1,
2610020C07Rik, Gspt1, Mir1945, Rrn3, Gm15868, Mcm4, Yars2, Ypel1, Tmem191, Snap29, Pi4ka, Med15, AA914427, Ranbp1, Trmt2a, ENSMUSG00000087556, Cyp2ab1, Abcc5, Abcf3, Gm15760, Map3k13, 1300002E11Rik, Tra2b, 9230117E06Rik, Ccdc50,
Atp13a3, Ppp1r2, Bdh1, Gm15743, ENSMUSG00000116793, Pigx, Cep19, Nrros, Ubxn7, Tm4sf19, Iqcg, Rpl35a, Lmln, Umps, Gm15829, ENSMUSG00000086324, Wdr5b, Cd86, Gm8425, Hcls1, Rabl3, Gtf2e1, Lrrc58, Pla1a, Atp6v1a
